# MSANTD3 (Myb/SANT DNA binding domain containing 3)

Organism: Homo sapiens
Source: ChEA3 tissue library, liver
Content: genes co-expressed with the factor in samples of this tissue

Co-expressed genes (300):
MSANTD3-TMEFF1, CDK2AP1, VCL, TGFB1I1, MTPN, LRP12, JAM3, STEAP1B, MTMR2, CAP1, RNF24, CORO1C, POLR3G, SPOCD1, PNMA1, TNFSF4, PTGS1, NAP1L1, CFAP45, VEPH1, MSRB3, PEAR1, PHTF2, XPNPEP1, ACTN1,
SMIM3, PRTFDC1, RAB33A, PKIA, KIF3C, RASA3, ATL1, OXTR, BMP6, UIMC1, PGM2L1, DAB2, AC093616.4, PANX1, PTPN12, PARVB, RIT1, SUSD1, C18orf54, SMOX, ITGB3, NEXN, RP11-550F7.1, PTPRN, PRELID3A,
ARMCX6, GNPDA2, ZNF185, ZNF365, TM6SF1, BICD2, MAP4K5, AP1S2, ARHGAP18, WFDC3, ARPC5, SLC35G2, KIF2A, SAMD14, SKAP2, PTGES3L-AARSD1, TPM4, LIMS1, ARB2A, RNF11, MEIS1, AFAP1, PRR29, LCA5, SCFD2,
CALHM5, ILK, RAB31, SNN, PCDHGA10, ACER3, OAZ1, CAPZA1, ARL6IP5, SEPTIN7, PCNP, CLIC4, INKA1, PLEKHO1, SAV1, BEND6, DIMT1, PLEKHA8P1, ZCCHC17, GLA, ARL8B, GNG11, SH3BGRL, RHOA, STON1,
KCTD20, RAP2B, ESAM, BNIP3L, PIP4P2, ELK3, ZNF271P, AC112198.1, JSRP1, YWHAH, VPS8, FKBP1A, PDGFC, TWSG1, RGS10, RTN2, GLTP, EIF5A2, NAP1L1P1, NRGN, PRKAR2B, TMEM158, PACC1, ZC3HAV1L, LGALS12,
ATP6V1E1, NPTN, MAP1LC3B, CATSPER1, TMEM50A, KCTD10, ENDOD1, EMP3, SNAP23, WASF3, HACD4, ENKUR, TNNC2, INKA2, MOB1A, ALOX12, LY6G5C, PELI2, RNF212B, RP11-1180F24.1, CARD19, MMD, CAPZA2, EFHC2, ARMC3,
UBASH3B, CHMP3, RSU1, PF4, TMEM40, ERC2, SVIP, TREML3P, DNM3, BEND2, FAM81B, GPD2, SHOC2, PPBPP2, E2F6P4, DSE, F13A1, AP000705.8, RP11-231C18.3, MAX, PSTPIP2, CAVIN2, AL356053.1, GP9, GOLT1B,
CMTM5, CCT6A2P, BLZF1, TRAPPC1, PDCD10, GP1BA, PTCRA, FKBP1C, ARPC1B, MYO5A, CDC42, LANCL3, CLK3P2, DDX11L1, MPIG6B, MFSD1, WHAMMP2, GLYATL1P2, GP6, MAP3K7CL, MBNL1, ICAM2, CETN4P, RRM2P3, MED12L,
BANK1, GRAP2, FRMD3, ARHGAP21, ACRBP, LY6G6F, TREML1, RP3-370M22.8, ROPN1L, PDE6H, ACCSL, BEX3, RP11-142C4.5, WDR1, CPNE5, NT5C3A, NT5C3AP1, NRIP3, GNG8, ZNF438, AGBL5, G3BP2, ORAI2, PTP4A2P2, TBPL1,
SGTB, PLAAT1, AC007906.1, SPX, ACTR10, DAPP1, F2R, TUBB1, CYP2F2P, DNAH12, TPT1P4, PIP4K2A, GUCY1B1, MITF, RPA1, TUBA8, DYTN, FAM24B, VAMP7, HSDL1, GPR55, VN1R110P, MLH3, HSPB3, GLYATL1P1,
TRPC6, RP11-420K14.3, CCDC175, SELP, CTD-3214H19.16, CCL5, PXT1, RECQL, AKAP19, RUFY1, ELOVL7, SHISA2, SLC8A3, RGS6, FTH1P23, MORC1, RP11-578F21.9, P2RY12, TMSB15B, RPL23AP37, SCLT1, TMSB15A, RP11-628J14.1, SAXO6, TRBV7-5,
STMP1, SEPTIN5, RP11-179A10.2, MZT1, NEGR1, ACER2, FTH1P20, IKBIP, SCGB1C2, IFI27L2, DNAAF11, TRAPPC3L, STXBP3, MLLT11, RARRES2P4, KIAA0513, RP11-142C4.4, GPR176, TMEM91, TNFAIP8, METTL21EP, CMTM1, ARSJ, FHL1, CXCR2P1
